Organism: Homo sapiens
Source: Enrichr library Rummagene signatures
Set type: gene sets mined from supplementary tables of open-access papers
Resource: https://rummagene.com/

Labelled down (10):
CDC42, GDNF, GNG12, GSK3B, IRS2, KRAS, NRAS, PIK3R3, PRKCA, SOS1

Gene list: PMC8641180-12891 2021 Article 4894.nxml--Down-regulated DEMs
Study: PMC8641180
